# ZNF792 (zinc finger protein 792)

Organism: Homo sapiens
Source: DoRothEA, low-confidence levels D and E
Confidence scale: A (highest, curated) to E (lowest, predicted from motifs or co-expression)

Confidence E, positive mode of regulation (158):
PPP1R3D, NUP62, FAM124B, GIMAP7, IL27RA, PIK3CG, SH2D3C, FLI1, MBTPS1, CBX2, HVCN1, ZBTB14, DCHS1, ZNF2, DENND11, SOX13, PLXND1, ACVR2B, PDCL, ST6GAL1, ZNF366, THSD1, CEP68, KCNC4, HFE,
CNNM3, FAM110D, EXOC2, TMEM107, NEURL1B, TRIM32, CLEC14A, EPHB4, ITSN1, KIF26A, CARD6, PTPRB, SLFN12, MGAT3, TMEM273, GJC1, APOL2, KL, TEK, SLC46A3, SPTLC2, HHEX, ZKSCAN4, GIMAP4, ZNF518B,
ZSCAN2, ARAP3, C1orf115, IFIT3, KCTD12, TIE1, GBP4, ZNF616, HPS3, USHBP1, GFOD2, TCEANC2, DBR1, ROBO4, TMEM252, CDCA4, ZNF836, RIN2, NOVA2, GIT1, GIMAP6, RAG1, DUSP8, MRTFB, NRROS,
TIPE1, BLMH, INTS10, GTF2E1, ARRB1, FMO3, MFNG, CARD10, GIMAP1, ADCY4, TRPC6, CYYR1, MSL2, CCL14, SHE, AVPR2, PPM1F, N4BP3, SLC37A4, GPR146, PEAR1, DCP2, LRP5, APOL3, ST6GALNAC1,
KLF7, RASSF9, MEGF8, RETREG3, HIP1, ZNF799, DOCK9, AGGF1, LRATD2, PAQR8, ZSWIM1, CCM2L, GIMAP8, GPRC5A, ZNF486, KANK3, RTL10, DOK1, GATA2, NUAK1, FAM171A1, ELK3, CASP2, ARHGAP31, PCDH1,
TTC9C, TSPAN18, WSCD1, CBFA2T3, PECAM1, LASP1, HSPA12B, TRIM65, PPP1R16B, DYRK2, PCTP, PRKCH, ZNF521, TNFSF10, LYL1, ZNF845, SLFN5, DCLRE1B, SLC7A6OS, GIMAP2, LHX6, RAB29, VSIG10, FAM168A, XPO7,
TAL1, PABPC4L, OPRL1, NYNRIN, BCL9, TAOK2, VOPP1, FGD5
